Organism: Homo sapiens
Source: Enrichr library GO Biological Process 2026
Set type: genes annotated to a Gene Ontology biological process
Resource: http://www.geneontology.org/

Genes (13):
- RBPMS2 (RNA binding protein, mRNA processing factor 2)
- EREG (epiregulin)
- SHH (sonic hedgehog signaling molecule)
- HEY2 (hes related family bHLH transcription factor with YRPW motif 2)
- NFATC3 (nuclear factor of activated T cells 3)
- HEY1 (hes related family bHLH transcription factor with YRPW motif 1)
- FGF9 (fibroblast growth factor 9)
- NFATC1 (nuclear factor of activated T cells 1)
- PDCD4 (programmed cell death 4)
- NFATC2 (nuclear factor of activated T cells 2)
- DNMT1 (DNA methyltransferase 1)
- PDGFB (platelet derived growth factor subunit B)
- FOXO4 (forkhead box O4)

Gene list: Negative Regulation of Smooth Muscle Cell Differentiation (GO:0051151)
